microRNA set: CIITA
Species: Homo sapiens
Database: miEAA, miRTarBase mature

microRNAs (24):
hsa-miR-1321, hsa-miR-1827, hsa-miR-1910-3p, hsa-miR-219a-1-3p, hsa-miR-2467-3p, hsa-miR-3174, hsa-miR-335-5p, hsa-miR-3612, hsa-miR-377-5p, hsa-miR-4257, hsa-miR-4270, hsa-miR-4441, hsa-miR-455-3p, hsa-miR-4739, hsa-miR-4756-5p, hsa-miR-571, hsa-miR-6086, hsa-miR-6499-3p, hsa-miR-650, hsa-miR-6511a-5p, hsa-miR-6516-5p, hsa-miR-6753-5p, hsa-miR-6754-5p, hsa-miR-7113-5p
